# 3-Hydroxy-3-methylglutaryl-CoA Lyase Deficiency

Organism: Homo sapiens
Source: PathWhiz, Enrichment Map gene sets

Genes (28):
- ABAT (4-aminobutyrate aminotransferase)
- ACAA2 (acetyl-CoA acyltransferase 2)
- ACAD8 (acyl-CoA dehydrogenase family member 8)
- ACADM (acyl-CoA dehydrogenase medium chain)
- ACADS (acyl-CoA dehydrogenase short chain)
- ACADSB (acyl-CoA dehydrogenase short/branched chain)
- ACAT1 (acetyl-CoA acetyltransferase 1)
- ALDH2 (aldehyde dehydrogenase 2 family member)
- ALDH6A1 (aldehyde dehydrogenase 6 family member A1)
- AOX1 (aldehyde oxidase 1)
- AUH (AU RNA binding methylglutaconyl-CoA hydratase)
- BCAT1 (branched chain amino acid transaminase 1)
- BCKDHA (branched chain keto acid dehydrogenase E1 subunit alpha)
- BCKDHB (branched chain keto acid dehydrogenase E1 subunit beta)
- DBT (dihydrolipoamide branched chain transacylase E2)
- DLD (dihydrolipoamide dehydrogenase)
- ECHS1 (enoyl-CoA hydratase, short chain 1)
- HIBADH (3-hydroxyisobutyrate dehydrogenase)
- HIBCH (3-hydroxyisobutyryl-CoA hydrolase)
- HMGCL (3-hydroxy-3-methylglutaryl-CoA lyase)
- HMGCS2 (3-hydroxy-3-methylglutaryl-CoA synthase 2)
- HSD17B10 (hydroxysteroid 17-beta dehydrogenase 10)
- IVD (isovaleryl-CoA dehydrogenase)
- MCCC1 (methylcrotonyl-CoA carboxylase subunit 1)
- MCCC2 (methylcrotonyl-CoA carboxylase subunit 2)
- OXCT1 (3-oxoacid CoA-transferase 1)
- PCCA (propionyl-CoA carboxylase subunit alpha)
- PCCB (propionyl-CoA carboxylase subunit beta)

Identifier: PW000063
